# 18559498-SuppTable1

Organism: Homo sapiens
Source: Harmonizome dataset GeneSigDB Published Gene Signatures
Set type: PubMedID
Association: gene-PubMedID associations by PubMedID of publication reporting gene signature
Measurement: association by data aggregation

Genes (116):
CSF2, TICAM2, SIM1, CXCL11, CD200, KIF5B, COQ3, SLC35G1, BSCL2, LVRN, DNAAF6, NPPB, WASHC4, KDF1, LRRCC1, CLEC4D, TAAR1, OTP, SLC12A1, CSTF2T, TAP2, MAP3K8, TMPRSS4, IL33, PTGER3,
RGL3, ZNF235, ADSS1, NUDT17, CD226, ALDH2, ITGA4, CRCT1, ARMCX2, RGL1, LPIN3, RAB29, FXYD4, LRMDA, ZNF646, CGREF1, ZNF750, LMO1, YIF1A, DDIT4L, SPINK5, RBM41, KLHL23, PDSS2, CYSRT1,
PTGER2, CALML5, ABCG2, IKZF1, ASPRV1, ACSL5, SRPX2, FCHO1, CCR9, RPS6KL1, EHF, RIF1, MARCHF3, ASPN, MRPL57, TNFSF12, NKPD1, DPH7, UNC5CL, WFDC5, CCDC92, CKB, SAMD14, TLR2, OR2T4,
ABCA1, CRYBB1, ATP13A4, KIF15, BUB1, SPTBN2, NCKAP1, RAD9B, C4orf33, PPFIBP2, BRME1, TMTC1, SHROOM3, CDX4, MYCBPAP, TLX1, CDC25B, LGALSL, OR5AK2, ATXN3, IRF5, ZDHHC9, CCDC166, LRRC49, TSLP,
NUSAP1, THBD, FOXN2, TICAM1, IL6, TEKT3, ALDH3B2, OR8B4, USP9X, LARS2, SLCO4A1, SLC26A3, LHCGR, NDNF, ADIPOR2, LOC100505478

Study: PMID:18559498
Link: http://genesigdb.org/genesigdb/signaturedetail.jsp?signatureId=18559498-SuppTable1
